Organism: Homo sapiens
Source: GenCC gene-disease validity submissions

Genes (3):
- COL4A1 (collagen type IV alpha 1 chain): supportive (autosomal dominant, Orphanet)
- COL4A2 (collagen type IV alpha 2 chain): supportive (autosomal dominant, Orphanet)
- COLGALT1 (collagen beta(1-O)galactosyltransferase 1): supportive (autosomal dominant, Orphanet) PMID:30412317 PMID:33709034

Disease: familial porencephaly
Identifier: MONDO:0020496
